regulation of signaling receptor activity (GO:0010469)
Sus scrofa, miEAA, GO Annotations indirect mature

microRNAs (1):
ssc-miR-361-3p
